Gene list: cornea
Species: Danio rerio
Database: FishEnrichr library Anatomy GeneRIF Predicted zscore
Set type: genes predicted for the term from their co-expression with genes already linked to it

Genes (37):
- asic4b (acid sensing ion channel subunit family member 4b)
- bhlhe22 (basic helix-loop-helix family, member e22)
- calb2b (calbindin 2b)
- cdh2 (cadherin 2, type 1, N-cadherin (neuronal))
- col4a6 (collagen, type IV, alpha 6)
- crb2a (crumbs cell polarity complex component 2a)
- cryaa (crystallin, alpha A)
- dmbx1a (diencephalon/mesencephalon homeobox 1a)
- efnb2a (ephrin B2a)
- elovl4b (ELOVL fatty acid elongase 4b)
- gbx2 (gastrulation brain homeobox 2)
- gnat2 (G protein subunit alpha transducin 2)
- gnb5b (G protein subunit beta 5b)
- guca1c (guanylate cyclase activator 1C)
- inaa (internexin neuronal intermediate filament protein, alpha a)
- irx4a (iroquois homeobox 4a)
- isl1a (ISL LIM homeobox 1a)
- kera (keratocan)
- mdka (midkine a)
- ndrg1b (N-myc downstream regulated 1b)
- nr2e1 (nuclear receptor subfamily 2, group E, member 1)
- nr2e3 (nuclear receptor subfamily 2, group E, member 3)
- opn1sw2 (opsin 1 (cone pigments), short-wave-sensitive 2)
- otx2b (orthodenticle homeobox 2b)
- pax6a (paired box 6a)
- pax6b (paired box 6b)
- pitx3 (paired-like homeodomain 3)
- prom1b (prominin 1 b)
- rho (rhodopsin)
- six3b (SIX homeobox 3b)
- six6b (SIX homeobox 6b)
- tbx2a (T-box transcription factor 2a)
- tbx2b (T-box transcription factor 2b)
- tfap2a (transcription factor AP-2 alpha)
- unc119a1 (unc-119 lipid binding chaperone a1)
- vsx1 (visual system homeobox 1 homolog, chx10-like)
- vsx2 (visual system homeobox 2)
